Gene set: Synophrys
Species: Homo sapiens
Database: Harmonizome dataset DisGeNET Gene-Disease Associations
Description: Meeting of the medial eyebrows in the midline. (Human Phenotype Ontology, HP_0000664)
Link: https://www.disgenet.org/browser/0/1/0/C0431447
Set type: disease
Association: gene-disease associations curated from genetic association studies
Measurement: genetic association by data aggregation from genome-wide association and other genetic association studies

Genes (111):
ABCA5, ABCC9, AIP, ANKRD11, ARX, ASXL1, ASXL3, ATP6V1B2, BMP2, BPTF, CCDC47, CDC42, CDH11, CDK10, CDON, CERT1, CHSY1, CREBBP, CSNK2A1, CUL4B, CWF19L1, DEAF1, DHX30, EBF3, EDN3,
EDNRB, EED, EHMT1, ERLIN2, FGF3, FGFR1, FGFR2, FHL1, FLII, FREM1, GJB2, GNE, GNS, GPR101, GRIN2B, HDAC8, HGSNAT, HMGA2, HNRNPU, HSPA9, IGF1R, IL1RAPL1, IQSEC2, KCNH1, KCNK4,
KCTD7, KIFBP, KIT, KLHL7, KMT2A, KNL1, LEMD3, MAB21L1, MBD5, MEFV, MITF, NAGLU, NANS, NECTIN1, NFIX, NIPBL, NOTCH2, NSUN2, PACS1, PACS2, PAX3, PHF8, PHIP, PIGN, PMM2,
POLR3A, PPP2R1A, PSMD12, RAD21, RAI1, ROGDI, RUSC2, SETBP1, SETD5, SGSH, SLC25A24, SMC1A, SMC3, SMS, SNAI2, SOX10, TAF1, TAF6, TALDO1, THOC6, TMCO1, TMEM94, TRAPPC9, TRIO, TRMT1,
TTI2, UBE2A, UQCC2, UTP23, VPS33A, WAC, WNT4, XYLT1, ZBTB20, ZIC2, ZNF711
